retinitis pigmentosa 68
Xenopus tropicalis, Alliance of Genome Resources disease annotations

A retinitis pigmentosa that has material basis in mutation in the SLC7A14 gene on chromosome 3q26.

Identifier: DOID:0110374
Synonyms: RP68; SLC7A14-RELATED CONDITION
Parent terms: is a autosomal recessive disease; is a retinitis pigmentosa
Evidence codes: IEA electronic annotation

Associated genes (1):
- slc7a14 (solute carrier family 7 member 14): implicated via orthology, IEA based on SLC7A14 (Hsa)
